# regulation of cellular pH (GO:0030641)

Organism: Caenorhabditis elegans
Source: WormEnrichr library GO Biological Process AutoRIF
Set type: genes linked to the term through PubMed papers that mention both

Genes (60):
lig-4, unc-104, smo-1, hlh-30, sup-26, nhr-67, unc-30, sgk-1, ifg-1, dpy-17, ssu-1, ulp-1, lag-2, dat-1, clec-160, act-2, nhr-25, skn-1, mes-1, glh-1, egl-45, flr-4, octr-1, lin-3, unc-3,
gld-1, rpt-6, hsp-90, egl-43, ceh-18, nhr-8, daf-16, inx-1, mec-4, lin-12, glr-1, akt-1, lin-32, dlk-1, elt-2, nprl-2, rho-1, alkb-8, unc-13, catp-6, col-121, dpy-31, djr-1.1, ogt-1, sqt-3,
gbb-2, nhr-1, glo-3, osm-11, idhg-1, anmt-1, unc-55, dop-1, daf-2, pdr-1
